Organism: Homo sapiens
Source: Gene Ontology annotations
Aspect: cellular component
Evidence codes: IDA direct assay; IEA electronic annotation; ISS sequence or structural similarity

Genes annotated directly (7):
- GRM2 (glutamate metabotropic receptor 2): located in, ISS (part of cerebral cortex; adjacent to synapse); IEA
- KCNK2 (potassium two pore domain channel subfamily K member 2): located in, ISS; IEA
- GRM3 (glutamate metabotropic receptor 3): located in, ISS (part of cerebral cortex; adjacent to synapse); IEA
- ATP1B2 (ATPase Na+/K+ transporting subunit beta 2): located in, IDA (part of perivascular space; part of astrocyte; part of brain) PMID:12887597; ISS (part of Bergmann glial cell; part of cerebellar cortex); ISS (part of astrocyte; part of brain); IEA
- PINK1 (PTEN induced kinase 1): located in, IDA (part of brain; part of astrocyte) PMID:16702191
- KCNJ10 (potassium inwardly rectifying channel subfamily J member 10): located in, ISS (part of brain gray matter; part of astrocyte); IEA
- SLC1A2 (solute carrier family 1 member 2): located in, ISS (part of neocortex; part of astrocyte); ISS (part of brain gray matter; part of astrocyte); IEA

Genes annotated directly: located in, IEA (7):
- GRM5 (glutamate metabotropic receptor 5)
- MT3 (metallothionein 3)
- SYT4 (synaptotagmin 4)
- APP (amyloid beta precursor protein)
- DMD (dystrophin)
- GFAP (glial fibrillary acidic protein)
- SLC7A11 (solute carrier family 7 member 11)

Further genes annotated to more specific terms (9):
- SLC2A13 (solute carrier family 2 member 13)
- AQP4 (aquaporin 4)
- ADCY10 (adenylate cyclase 10)
- MLC1 (modulator of VRAC current 1)
- CLCN2 (chloride voltage-gated channel 2)
- HEPACAM (hepatic and glial cell adhesion molecule)
- ADGRG1 (adhesion G protein-coupled receptor G1)
- SLC17A8 (solute carrier family 17 member 8)
- EIF2S1 (eukaryotic translation initiation factor 2 subunit alpha)

GO term: astrocyte projection
A prolongation or process extending from the soma of an astrocyte and wrapping around neurons.
Identifier: GO:0097449
Synonyms: astrocyte process
Parent terms: is a glial cell projection
Child terms with annotated genes: astrocyte end-foot (12)
